VGF (Homo sapiens): relations recorded in curated interaction databases

VGF interacts with ALK (BioGRID) [PMID 33961781]; ATF2 (BIND) [PMID 15546613]; CGREF1 (BioGRID) [PMID 33961781]; CRP (BioGRID) [PMID 33961781]; DKK3 (BioGRID) [PMID 33961781]; E2F1 (BIND) [PMID 11799067]; E2F4 (BIND) [PMID 11799067, 15525513, 15782160]; EDDM3A (BioGRID) [PMID 33961781]; ESR2 (BioGRID) [PMID 29509190]; FKBP6 (BioGRID) [PMID 33961781]; FLI1 (BIND) [PMID 15735734]; GCG (BioGRID) [PMID 33961781]; GCM1 (BIND) [PMID 15864327]; IFNA10 (BioGRID) [PMID 33961781]; IFNA6 (BioGRID) [PMID 33961781]; IFNE (BioGRID) [PMID 33961781]; IL10 (BioGRID) [PMID 33961781]; IL20 (BioGRID) [PMID 33961781]; JUN (BIND) [PMID 15546613]; KMT2A (BIND) [PMID 15960974]; LRRK1 (IntAct) [PMID 24947832]; LRRK2 (IntAct) [PMID 24947832]; MAPT (IntAct) [PMID 26269332]; MAX (BIND) [PMID 12808131]; MYC (BIND) [PMID 12808131].
VGF interacts with NOG (BioGRID) [PMID 33961781]; NPPA (BioGRID) [PMID 33961781]; NTRK1 (BioGRID) [PMID 25921289]; NXPH2 (BioGRID) [PMID 33961781]; PMCH (BioGRID) [PMID 33961781]; POLR2A (BIND) [PMID 15899964]; PPT1 (BioGRID) [PMID 25865307, 26217791]; PRG3 (BioGRID) [PMID 33961781]; PRKN (BioGRID) [PMID 24244333]; RBL2 (BIND) [PMID 15525513]; RNF2 (BioGRID) [PMID 24457600]; SIM2 (BIND) [PMID 11782478]; SUZ12 (BIND/BioGRID) [PMID 15225548, 24457600]; TAF1 (BIND) [PMID 15899964]; TRIM67 (BioGRID) [PMID 36215168]; VIP (BioGRID) [PMID 33961781].